Organism: Homo sapiens
Source: Harmonizome dataset GWAS Catalog SNP-Phenotype Associations
Set type: phenotype
Association: gene-phenotype associations by manual GWAS curation
Measurement: genetic association by data aggregation from genome-wide association and other genetic association studies

Genes (9):
TLL1, CYRIB, GABBR2, ZMAT3, SLC4A5, NDRG1, PRKCA, GRID1, AKT3

Set: Post-traumatic stress disorder (asjusted for relatedness)
Link: https://www.ebi.ac.uk/gwas/search?query=Post-traumatic stress disorder (asjusted for relatedness)
